negative regulation of protein localization to nucleolus
Homo sapiens, Gene Ontology annotations

Any process that stops, prevents or reduces the frequency, rate or extent of protein localization to nucleolus.

Identifier: GO:1904750
Synonyms: down regulation of protein localisation in nucleolus; down regulation of protein localisation to nucleolus; down regulation of protein localization in nucleolus; down regulation of protein localization to nucleolus; down-regulation of protein localisation in nucleolus; down-regulation of protein localisation to nucleolus
Parent terms: is a negative regulation of protein localization to nucleus; is a regulation of protein localization to nucleolus
Regulates: negatively regulates protein localization to nucleolus
Aspect: biological process
Evidence codes: IMP mutant phenotype

Genes annotated directly (2):
- POLR1A (RNA polymerase I subunit A): involved in, IMP (has input XPO1) PMID:23782956; IMP (has input NMD3) PMID:23782956
- COPS9 (COP9 signalosome subunit 9): involved in, IMP PMID:23776465
